Organism: Homo sapiens
Source: Alliance of Genome Resources disease annotations
Evidence codes: IEA electronic annotation

Associated genes (1):
- SIL1 (SIL1 nucleotide exchange factor): implicated via orthology, IEA based on SIL1 (Sce), sil1 (Dre)

Disease: Marinesco-Sjogren syndrome
A syndrome characterized by congenital cataracts, cerebellar ataxia, progressive muscle weakness due to myopathy, and delayed psychomotor development.
Identifier: DOID:0080195
Synonyms: Garland-Moorhouse syndrome; hereditary oligophrenic cerebello-lental degeneration; Marinesco-Garland syndrome; Marinesco Sjogren Garland syndrome; Marinesco-Sjogren-like syndrome (MSLS); Marinesco Sjogren syndrome hypergonadotrophic hypogonadism
Parent terms: is a autosomal recessive cerebellar ataxia; is a muscular disease; is a intellectual disability; is a syndrome; is a cataract
